vasculogenesis (GO:0001570)
Danio rerio, FishEnrichr library GO Biological Process GeneRIF Predicted zscore

Set type: genes predicted for the term from their co-expression with genes already linked to it

Genes (83):
klf6a, il6st, creb3l2, nkx2-5, pdgfrb, sox18, foxc1b, sox7, fosab, dusp6, musk, heg1, notch1b, efnb2b, egfl7, slco1d1, tmem88a, spry4, esama, stab2, mical2b, msna, gna12a, tie1, il4r.1,
cdh5, jdp2b, eng, lrp5, erg, bmp10, gata4, dio1, wt1b, aqp1a.1, ephb4b, kank3, hey2, frem1b, foxc1a, gata5, crip2, tfpi2, flt4, cldn5a, foxa2, fosl2, egr1, klf2b, ednraa,
tll1, gadd45ab, socs3a, robo4, igf2b, sdc4, trpv4, yap1, acvrl1, adgra2, tpm4a, tnfrsf1a, gata6, egfra, srgap2, hes1, fn1b, flt1, ldb2a, kdrl, mcamb, dll4, smad3a, gas6, tcf21,
ccdc80, kdr, spns2, tgfb1a, rhoua, hey1, fhl1b, aqp8a.1
